Organism: Dictyostelium discoideum
Source: Gene Ontology annotations
Aspect: biological process
Evidence codes: IMP mutant phenotype

Genes annotated directly (1):
- pdsA (cAMP phosphodiesterase): acts upstream of or within, IMP PMID:17040207

GO term: extracellular regulation of signal transduction
Any regulation of signal transduction that takes place in the extracellular region.
Identifier: GO:1900115
Synonyms: regulation of signaling pathway in extracellular region; regulation of signalling pathway in extracellular region
Parent terms: is a regulation of signal transduction
